Peyer's patch morphogenesis
Gallus gallus, Gene Ontology annotations

The process in which a Peyer's patch is generated and organized. Peyer's patches are typically found as nodules associated with gut epithelium with distinct internal structures including B- and T-zones for the activation of lymphocytes.

Identifier: GO:0061146
Parent terms: is a tissue morphogenesis; part of Peyer's patch development
Aspect: biological process
Evidence codes: IEA electronic annotation

Genes annotated directly (2):
- ARTN (artemin): involved in, IEA
- RET (ret proto-oncogene): involved in, IEA
